Organism: Homo sapiens
Source: miEAA, NPInter mature

microRNAs (3):
- hsa-miR-365a-3p
- hsa-miR-613
- hsa-miR-365b-3p

microRNA set: SLC25A45
